# regulation of cardiac muscle cell action potential

Organism: Bos taurus
Source: Gene Ontology annotations
Aspect: biological process
Evidence codes: IEA electronic annotation

Any process that modulates the frequency, rate or extent of action potential creation, propagation or termination in a cardiac muscle cell. This typically occurs via modulation of the activity or expression of voltage-gated ion channels.

Genes annotated directly (1):
- TMEM161B (transmembrane protein 161B): involved in, IEA

Further genes annotated to more specific terms (11):
- AKAP9 (A-kinase anchoring protein 9)
- ANK2 (ankyrin 2)
- CAV3 (caveolin 3)
- CTNNA3 (catenin alpha 3)
- DSC2 (desmocollin 2)
- DSP (desmoplakin)
- GJA5 (gap junction protein alpha 5)
- HCN4 (hyperpolarization activated cyclic nucleotide gated potassium channel 4)
- JUP (junction plakoglobin)
- RYR2 (ryanodine receptor 2)
- TRPM4 (transient receptor potential cation channel subfamily M member 4)

Identifier: GO:0098901
Parent terms: is a regulation of action potential
Regulates: regulates cardiac muscle cell action potential
Child terms with annotated genes: regulation of AV node cell action potential (2); regulation of bundle of His cell action potential (1); regulation of Purkinje myocyte action potential (1); regulation of SA node cell action potential (2); regulation of cardiac muscle cell action potential involved in regulation of contraction (3); regulation of atrial cardiac muscle cell action potential (3); regulation of ventricular cardiac muscle cell action potential (6)
